# positive regulation of protein autoubiquitination (GO:1902499)

Organism: Mus musculus
Source: miEAA, GO Annotations indirect mature

microRNAs (1):
mmu-miR-205-5p
